12086872-Table12c
Homo sapiens, Enrichr library GeneSigDB

Study: PMID:12086872
Set type: gene signatures transcribed from tables of published papers
Resource: https://pubmed.ncbi.nlm.nih.gov/22110038/

Genes (91):
SYK, ZNF91, PFDN5, PPM1G, BCAP31, SELL, LGALS9, MYO18A, MARCKS, LPXN, EIF3K, ADRM1, UBR2, FNDC3A, YJU2B, AKAP12, NCBP2, SATB1, EIF3I, AC012651.1, COL4A6, POU4F1, TMT1A, UCKL1, TMED10,
STAG2, CYB5A, EVI2B, AFG3L2, RAP1B, PSMC1, TKT, ASF1A, PROM1, UBE2G2, RAG1, CDC16, PCDH9, SNRPA, STAT6, HDAC1, ACTL6A, CHD9, GNG7, PMP2, NOP2, COX5A, SNRNP70, SUMO3, PRIM2,
FOS, RUNX1, COMT, SON, CEBPD, ATP5PF, PPM1A, CMC4, TPGS2, SCML2, BTAF1, MYL12A, SOD1, RB1, ERGIC3, HUWE1, TUFM, MORC3, PNP, CNTRL, SREBF1, RYBP, SMS, CAPZB, GBE1,
SAXO6, STK25, RPS6KA3, ETS2, CEP135, PDE8A, ZHX2, FYN, UGDH, SF3A1, CASP4, HSF1, CALM2, RBM6, UBA7, MX1
